Organism: Xenopus tropicalis
Source: Gene Ontology annotations
Aspect: molecular function
Evidence codes: IEA electronic annotation

Genes annotated directly (1):
- phf19 (PHD finger protein 19): enables, IEA

GO term: histone H3K36me3 reader activity
A histone reader that recognizes a histone H3 trimethylated at lysine 36.
Identifier: GO:0140003
Parent terms: is a histone H3 reader activity
